Relations of Homo sapiens TSPAN13 in MSigDB transcription factor motif sets, through Pathway Commons

TSPAN13 has its expression controlled by ATF6; E4F1; FOXJ1; FOXO1; FOXO4; HNF4A; HSF1; LEF1; LMO2; MAFG; MEF2A; MYOD1; NFE2L1; NKX2-1; PAX2; PAX4; POU2F1; POU3F2; RUNX1; SP1; TAL1; TBP; TCF3; VDR; YY1.